# PUS3

Organism: Homo sapiens
Source: miEAA, miRTarBase mature

microRNAs (24):
- hsa-miR-124-3p
- hsa-miR-1286
- hsa-miR-300
- hsa-miR-3159
- hsa-miR-3606-3p
- hsa-miR-381-3p
- hsa-miR-423-3p
- hsa-miR-4652-3p
- hsa-miR-4722-5p
- hsa-miR-4743-3p
- hsa-miR-513a-3p
- hsa-miR-513c-3p
- hsa-miR-5585-3p
- hsa-miR-624-3p
- hsa-miR-627-3p
- hsa-miR-6511b-5p
- hsa-miR-6512-5p
- hsa-miR-6800-5p
- hsa-miR-6802-5p
- hsa-miR-6811-5p
- hsa-miR-6815-5p
- hsa-miR-6865-5p
- hsa-miR-6888-3p
- hsa-miR-873-5p
